# ALENDRONIC ACID

Organism: Homo sapiens
Source: Probes & Drugs

Targets (7):
- ATP6V1A (ATPase H+ transporting V1 subunit A): inhibitor
- IDI1 (isopentenyl-diphosphate delta isomerase 1): biochemical pActivity 5.77
- FDPS (farnesyl diphosphate synthase): biochemical pActivity 7.04
- PDE3A (phosphodiesterase 3A): biochemical pActivity 5.96
- PTPRE (protein tyrosine phosphatase receptor type E): inhibitor
- PTPN4 (protein tyrosine phosphatase non-receptor type 4): inhibitor
- PTPRS (protein tyrosine phosphatase receptor type S): inhibitor
